Organism: Sus scrofa
Source: Gene Ontology annotations
Aspect: molecular function
Evidence codes: IBA biological aspect of ancestor; IEA electronic annotation

Genes annotated directly (1):
- PTPN11: enables, IBA; IEA

Genes annotated directly: enables, IEA (6):
- PTPN12
- DUSP22 (dual specificity phosphatase 22)
- PTPN18
- ACP1 (acid phosphatase 1)
- PTPN22
- PTPN4

Genes annotated directly: enables, IBA (4):
PTPN6, PTPN1, PTPN2, LOC100620540

GO term: non-membrane spanning protein tyrosine phosphatase activity
Catalysis of the reaction: non-membrane spanning protein tyrosine phosphate + H2O = non-membrane spanning protein tyrosine + phosphate.
Identifier: GO:0004726
Parent terms: is a protein tyrosine phosphatase activity
